GO term: D-sorbitol biosynthetic process
Species: Gallus gallus
Database: Gene Ontology annotations
Description: The chemical reactions and pathways resulting in the formation of sorbitol (D-glucitol), one of the ten stereoisomeric hexitols. It can be derived from glucose by reduction of the aldehyde group.
Identifier: GO:0006061
Synonyms: sorbitol anabolism; sorbitol biosynthesis; sorbitol formation; sorbitol synthesis
Parent terms: is a D-sorbitol metabolic process; is a hexitol biosynthetic process
Aspect: biological process
Evidence codes: NAS non-traceable author statement

Genes annotated directly (1):
- SORD (sorbitol dehydrogenase): involved in, NAS PMID:15649778
